PLA2G2E (Homo sapiens): relations recorded in MSigDB transcription factor motif sets

PLA2G2E has its expression controlled by CEBPB; ESRRA; ETS2; JUN; MAZ.